Organism: Canis lupus familiaris
Source: Gene Ontology annotations
Aspect: biological process
Evidence codes: IBA biological aspect of ancestor; IEA electronic annotation

Genes annotated directly (4):
- APOA2 (apolipoprotein A2): involved in, IEA
- APOM (apolipoprotein M): involved in, IBA; IEA
- APOC2 (apolipoprotein C2): involved in, IBA; IEA
- APOE (apolipoprotein E): involved in, IEA

GO term: high-density lipoprotein particle clearance
The process in which a high-density lipoprotein particle is removed from the blood via receptor-mediated endocytosis and its constituent parts degraded.
Identifier: GO:0034384
Synonyms: HDL clearance
Parent terms: is a plasma lipoprotein particle clearance
